Organism: Homo sapiens
Source: DSigDB
Evidence: PubChem bioassay activity

Targets (6):
- AR (androgen receptor): Ratio Potency (uM) 26.9405 uM
- VDR (vitamin D receptor): Potency 39.8107 uM
- MAPT (microtubule associated protein tau)
- NR1I2 (nuclear receptor subfamily 1 group I member 2): Potency 0.7943 uM
- NFE2L2 (NFE2 like bZIP transcription factor 2): Ratio Potency (uM) 64.5333 uM
- TDP1 (tyrosyl-DNA phosphodiesterase 1): Potency 20.5962 uM

Compound: RIFABUTIN
